STO 609
Homo sapiens, DSigDB

Evidence: kinase inhibitor profiling, MRC panel

Targets (8):
- CAMKK2 (calcium/calmodulin dependent protein kinase kinase 2): 9.0% of control activity at 0.10uM; 4.0% of control activity at 1.00uM; 5.0% of control activity at 10.00uM
- CSNK2A1 (casein kinase 2 alpha 1): 15.0% of control activity at 10.00uM
- DAPK1 (death associated protein kinase 1): 7.0% of control activity at 10.00uM
- GSK3B (glycogen synthase kinase 3 beta): 9.0% of control activity at 10.00uM
- MAP4K2 (mitogen-activated protein kinase kinase kinase kinase 2): 15.0% of control activity at 10.00uM
- MAPK15 (mitogen-activated protein kinase 15): 6.0% of control activity at 1.00uM; 2.0% of control activity at 10.00uM
- MKNK1 (MAPK interacting serine/threonine kinase 1): 10.0% of control activity at 1.00uM; 14.0% of control activity at 10.00uM
- PIM2 (Pim-2 proto-oncogene, serine/threonine kinase): 14.0% of control activity at 10.00uM
